# NFIL3

Organism: Homo sapiens
Source: Enrichr library Enrichr Submissions TF-Gene Coocurrence
Set type: genes that most often occur with a transcription factor in gene lists submitted by users
Resource: http://amp.pharm.mssm.edu/Enrichr

Genes (299):
ABCA1 ACSL1 ACTN1 ADAMTS1 ADM AHNAK AHR AKAP12 ANGPTL4 ANXA1 ANXA2 ANXA3 ARID5A ARID5B ARRDC3 ASNS ATF3 ATF4 ATP1B1 AURKB BAG3 BASP1 BCL3 BCL6 BHLHE40
BIRC3 BMAL1 BNIP3 BTG1 BTG2 C3 CCL2 CCN1 CCN2 CCND1 CCND2 CCNG2 CD14 CD44 CD55 CD74 CD83 CD9 CDKN1A CEBPA CEBPB CEBPD CEMIP2 CHAC1 CITED2
CLIC4 CLU COL1A1 COLEC11 CREM CSRNP1 CSTB CTDSP2 CTSC CXCL1 CXCL10 CXCL2 CXCL8 CXCR4 CYP1B1 DDIT3 DDIT4 DDR2 DHRS3 DLC1 DNAJB1 DUSP1 DUSP10 DUSP4 DUSP5
DUSP6 EGLN3 EGR1 EGR2 EGR3 ELL2 EMP1 ENC1 EPAS1 ERRFI1 ETS1 ETS2 F3 FABP5 FGL2 FHL2 FKBP5 FN1 FOS FOSB FOSL1 FOSL2 FOXO1 FOXO3 FTH1
G0S2 GABARAPL1 GADD45A GADD45B GADD45G GBP2 GCH1 GDF15 GEM GJA1 GLRX GLUL GOT1 GPNMB H1-2 HBEGF HECA HERPUD1 HES1 HIF1A HMOX1 HOOK2 HSPA1A HSPA5 HSPA8
HSPB1 HSPH1 ICAM1 ID1 ID2 ID3 IER2 IER3 IER5 IFIT2 IFIT3 IFITM2 IFITM3 IFRD1 IGFBP3 IL1B IL1R1 IL1R2 IL6 INHBA INSIG1 IRF1 IRF2BP2 IRF7 IRF8
IRS2 ISG20 ITM2C JDP2 JUN JUNB JUND KLF10 KLF2 KLF4 KLF6 KLF9 LCN2 LDHA LDLR LGALS1 LGALS3 LIF LITAF LRIG1 MAFB MAFF MAP3K8 MCL1 MT2A
MTHFD2 MXD1 MXI1 MYC NAMPT NCOA3 NDRG1 NEDD9 NFKBIA NFKBIZ NIBAN1 NOCT NR4A1 NR4A2 NR4A3 NUPR1 ODC1 OSER1 PDE4B PDK4 PDPK1 PER1 PFKFB3 PHGDH PHLDA1
PIM1 PIM3 PLAU PLAUR PLIN2 PLK2 PLK3 PLPP3 PLSCR1 PMAIP1 PNRC1 POLR1G PPP1R15A PRDM1 PRG2 PRNP PSAT1 PTGER4 PTGS2 PTP4A1 PTP4A3 PXDN PYGL RCAN1 RGS1
RGS16 RGS2 RHOB RND3 RRM2 S100A10 S100A4 S100A6 S100A8 S100A9 SAT1 SDC4 SERPINB8 SERPINE1 SERPINE2 SESN2 SGK1 SIK1 SLC16A3 SLC2A1 SLC2A3 SLC38A2 SLC3A2 SLC7A11 SLC7A5
SLPI SMAD7 SMIM29 SOCS2 SOCS3 SOD2 SOX4 SPP1 SPRY2 SRGN STAT1 STAT3 STC2 TENT5A TFRC TGFBI TGIF1 TGM2 THBD THBS1 TIMP1 TINAGL1 TIPARP TLR2 TNC
TNFAIP2 TNFAIP3 TNFAIP6 TNFRSF12A TOB1 TOP2A TRAF3 TRIB1 TRIB3 TSC22D1 TSC22D3 TUBB6 TXNIP UPP1 VCAN VEGFA VIM VLDLR VSIG2 WSB1 XBP1 ZBTB16 ZFP36 ZFP36L1
